Organism: Homo sapiens
Source: Rat Genome Database disease ontology annotations
Evidence codes: EXP inferred from experiment; IAGP association of genotype and phenotype

Genes annotated directly (4):
- ADA2 (adenosine deaminase 2): IAGP from ClinVar PMID:25741868
- CHD7 (chromodomain helicase DNA binding protein 7): IAGP from ClinVar; IAGP from ClinVar PMID:25741868
- SOX9 (SRY-box transcription factor 9): IAGP from ClinVar
- SRD5A2 (steroid 5 alpha-reductase 2): EXP from CTD PMID:7554313; IAGP from ClinVar; IAGP from OMIM; 28 more

Disease: Pseudovaginal Perineoscrotal Hypospadias
Identifier: DOID:9001561
Synonyms: 3-OXO-5 ALPHA-STEROID DELTA 4-DEHYDROGENASE DEFICIENCY; 5-Alpha Reductase Deficiency; Familial Incomplete Male Pseudohermaphroditism, Type 2; Male Pseudohermaphroditism due to 5-Alpha-Reductase Deficiency; PPSH; Steroid 5-Alpha-Reductase Deficiency
Parent terms: is a hypospadias; is a steroid inherited metabolic disorder; is a 46, XY Disorders of Sex Development
